Transcription factor: ZNF286B (zinc finger protein 286B (pseudogene))
Species: Homo sapiens
Database: ChEA3 tissue library, retina
Content: genes co-expressed with the factor in samples of this tissue

Co-expressed genes (300):
ARL10, GSDMB, LINC02210, AC024560.3, ZBTB8B, ZNF493, ZNF585A, ZNF445, FAM227A, ZC3H8, KRABD5, SEPTIN7P2, ZBTB8A, ZDHHC15, PDE10A, ZNF430, CSPG4P12, ZNF766, C2orf92, ZSCAN30, ZNF431, FGF13, KLF8, ZNF826P, ZNF506,
ZNF527, ZNF793, EFHC1, POLR1HASP, FIRRM, FAM221A, ZNF675, CACNA1A, ODF2L, CEP43, ZNF667, ZNF19, PDE3B, CHRNA7, TCEANC2, ZNF66, ZNF383, KCTD19, THUMPD1, XKR4, RPS6KA5, PRRG3, PGBD2, ZNF891, SFXN2,
CIBAR2, MCM9, GFOD2, ZNF37BP, AR, B4GALNT2, CCDC90B, TAMM41, GSTM2, LINS1, PCDHA4, TPM3P9, KATNAL2, GK5, RPL23AP82, ZNF829, CTD-2554C21.2, RP11-111M22.2, PXYLP1, ZNF347, ORC4, CRYBB2P1, USP33, DTWD1, XRCC2,
ZNF562, DNTTIP2, ZNF519, CFAP251, LHFPL5, ZNF471, ZNF814, ADAT2, DRC8, ACBD7, ZKSCAN3, ANKLE1, ZNF788P, SRD5A1, INTU, ZNF480, ZNF726, C15orf40, KPNA5, KIN, GRIN2B, RP11-504P24.3, FSD2, SCIMP, ZNF850,
ANGPT4, HEMK1, CYB5R4, SLC1A6, SLC35E3, NFX1, SHISAL2A, EP400P1, CLEC2D, RP5-1000K24.2, CFAP69, ZNF100, HINFP, RPP14, SCML4, CCDC144BP, CYP46A1, EYA3, RP11-307A17.2, ANKFN1, KIAA2012, ASB4, ALG11, CTC-281F24.3, MGAT4C,
ZNF630, ARHGAP28, TTC34, POTEC, NXNL2, FAM241A, TPH2, LRRC74B, KIR3DX1, SPATA6L, SPINK9, NBPF9, PTGES3L, BTNL9, ACSM2B, ASB3, CECR7, ARHGAP15, ZNF333, XAF1, ZNF200, ZNF224, ZNF571, TBCK, AP002962.1,
PLA2G7, ZNHIT3, GOLGA2P11, TPTEP1, CCDC30, TCAF2, TVP23A, TMC2, IKZF3, FRK, ZNF546, ITK, KIAA1328, EPB41L4A, PINLYP, HMGB1P17, EPPIN, TAC4, MPV17L, TOGARAM2, GOLGA8J, AP006285.1, AP006285.2, AL596220.1, TPTE2,
ERVW-1, MCPH1, ZNF285, HELB, C12orf76, FFAR4, UGT1A1, SHISA9, CCDC122, ABO, ANKRD20A3P, AP4S1, PPIAL4G, SULT1B1, HNRNPA1P54, CTD-3088G3.8, RP11-551L14.4, RP11-402K9.1, FSIP2, FBXO15, VWA3B, AC079753.4, ACSM2A, TRPM8, TMEM213,
USP8, CRIPAK, APOL4, STRC, INO80C, GLIPR1L2, ABCB4, PDE1B, SKINT1L, HYKK, ZNF774, C4orf36, TMEM182, LINC00680, ANKRD20A19P, RBM28, CDH8, AL354828.1, PACRGL, NECTIN4-AS1, CMSS1, TBC1D8B, RP11-368M16.3, PPP5D1P, IGSF6,
PCDHB1, FAR2P1, SPC25, MORC4, ASTN2, AL356289.1, ATP10B, BLOC1S6, RP11-536C10.3, PDE11A, REL, ZNF665, GNRHR2, RP5-1198O20.5, FAM228B, AC073065.3, FCRL5, RPL3L, ELAPOR1, MTCO3P17, SUCLG2P4, GOLGA6L7, RAD51D, LINC02898, ZNF554,
TMEM212, DYNAP, CCDC169, RSPRY1, ZNF429, MTND6P14, HTN1, MYLK3, DELEC1, CPN2, KLRD1, CDH26, FAM153B, CCDC144A, MROH7, RP11-9J18.1, CYB5R5, CD226, DUX4, ACSM5P1, SPP2, MACC1, AL138479.3, OLA1P3, TMEM45A,
TMPRSS11BNL, CHST12, ATP9B, NOS1, KCNV1, TMEM116, CAPS, FBXO24, ZNF426, SHC4, ZNF542P, BEST3, EFCAB11, RHOH, OPRM1, KYNU, OR7E94P, CFAP54, EFCAB5, MIPOL1, LRRC77P, RP11-153M7.3, CA5A, MTRFR, ANXA13
